Organism: Caenorhabditis elegans
Source: Gene Ontology annotations
Aspect: biological process
Evidence codes: IGI genetic interaction; IMP mutant phenotype

Genes annotated directly (10):
- anc-1 (Calponin-homology (CH) domain-containing protein;KASH domain-containing protein;Nuclear anchorage protein 1): involved in, IMP PMID:21798253
- cyb-3 (G2/mitotic-specific cyclin-B3): involved in, IMP PMID:21124864
- tac-1 (Transforming acid coiled-coil-containing protein 1): involved in, IMP PMID:12956950
- par-5 (14-3-3 domain-containing protein;14-3-3-like protein 1): involved in, IMP PMID:11784094
- zyg-12 (Zygote defective protein 12): involved in, IMP PMID:14697201
- lis-1 (Lissencephaly-1 homolog): involved in, IMP PMID:15331665
- cyk-1 (WAPL domain-containing protein): involved in, IGI with zen-4 PMID:11050384
- dnc-2 (putative dynactin subunit 2): involved in, IMP PMID:9778526
- zen-4 (Kinesin-like protein): involved in, IGI with cyk-1 PMID:11050384
- dnc-1 (Dynactin subunit 1;Dynein associated protein domain-containing protein): involved in, IMP PMID:9778526

GO term: pronuclear migration
The directed movement of the male and female pronuclei towards each other prior to their fusion.
Identifier: GO:0035046
Parent terms: is a nuclear migration; part of single fertilization
